BMT-297376
Homo sapiens, Probes & Drugs

Targets (6):
- CYP2C19 (cytochrome P450 family 2 subfamily C member 19): biochemical pActivity 5.02
- IDO1 (indoleamine 2,3-dioxygenase 1): biochemical pActivity 8.67
- NR1I2 (nuclear receptor subfamily 1 group I member 2): biochemical pActivity 5.72
- CYP2C9 (cytochrome P450 family 2 subfamily C member 9): biochemical pActivity 5.72
- KCNH2 (potassium voltage-gated channel subfamily H member 2): biochemical pActivity 4.76
- CYP2C8 (cytochrome P450 family 2 subfamily C member 8): biochemical pActivity 5.4
